# MRC1

Organism: Homo sapiens
Source: miEAA, miRTarBase mature

microRNAs (3):
hsa-miR-27a-3p, hsa-miR-4448, hsa-miR-4480
